distal germline variant
Caenorhabditis elegans, WormBase phenotype annotations

Variations in the progression of the lineages that gives rise to all germ cells, lying in the region adjacent to the proximal gonad (on the side furthest from the founder cells of the somatic gonad), over time compared to control animals.

Identifier: WBPhenotype:0000288
Parent terms: is a germ cell development variant

Genes whose perturbation gives this phenotype (15):
- lin-5 (Spindle apparatus protein lin-5): (RNAi) WBPaper00005878
- evl-21: (allele) WB:WBVar00000210
- evl-24: (allele) WB:WBVar00000211
- gpa-16 (Guanine nucleotide-binding protein alpha-16 subunit): (RNAi) WBPaper00005878
- evl-20 (ADP-ribosylation factor-like protein 2): (allele) WB:WBVar00000193
- evl-16: (allele) WB:WBVar00000183
- gpr-1 (G-protein regulator 1): (RNAi) WBPaper00005878
- cye-1 (G1/S-specific cyclin-E): (allele) WB:WBVar00000185
- evl-9: (allele) WB:WBVar00000209
- evl-19: (allele) WB:WBVar00000188
- evl-17: (allele) WB:WBVar00000184
- goa-1 (Guanine nucleotide-binding protein G(o) subunit alpha): (RNAi) WBPaper00005878
- gpr-2 (G-protein regulator 2): (RNAi) WBPaper00005878
- evl-18 (Cell division control protein 45 homolog): (allele) WB:WBVar00000205
- evl-3: (allele) WB:WBVar00000189
